Organism: Rattus norvegicus
Source: miEAA, GO Annotations indirect mature

microRNAs (2):
rno-miR-25-3p, rno-miR-30a-5p

microRNA set: positive regulation of attachment of mitotic spindle microtubules to kinetochore (GO:1902425)
